# MONOMAC1

Organism: Homo sapiens
Source: Harmonizome dataset Achilles Cell Line Gene Essentiality Profiles
Set type: cell line
Association: gene-cell line associations by sensitivity of cell line to gene knockdown
Measurement: relative cell proliferation

Human acute monocytic leukemia cell line; established from the peripheral blood of a 64-year-old man with relapsed acute monocytic leukemia (AML FAB M5) in 1985 following myeloid metaplasia. Simultaneous sister cell line of MONO-MAC-6. (BRENDA Tissue and Enzyme Source Ontology, BTO_0003928)

Increased fitness (301):
ADRA1B, COX6A1, PTGS1, ZNF845, ZNF611, UGP2, SRP9, TRIM60, IL2RA, ACYP1, RHOB, ATPAF2, USO1, CD8B, GNAQ, NDUFA5, MAP4K2, LPAR1, PPP1R10, SPINK4, SLC25A40, CHID1, HOXA6, SPDEF, AP3D1,
PDCL3, ZFP36L2, YAP1, ETFDH, VRK3, CYP3A43, NQO1, PPM1M, BCL2L1, CDC25B, SYT4, AOC3, SP3, INPP5D, TXNDC17, CXCR2, SMAD9, ZFHX3, ARL2-SNX15, RBM22, PLA2R1, SECISBP2L, PRPF38A, FCRL5, SNX15,
TLR6, PAN2, SNW1, OR10J1, ZNF320, AAK1, TPR, KCNK10, MAD2L1, ZNF236, ARHGAP17, PTPRC, HS6ST2, USP30, SEC24D, MARK3, FERMT1, DDX27, AIFM3, SNTB1, ZNF281, RRAGC, FBXW7, MC4R, ATF7IP2,
BRIP1, ABHD13, ITGB3BP, PSMA4, CXCL11, PPA1, GAPDH, THBS3, CALCR, BAZ1B, GTPBP4, PRG2, CYB5A, C5AR1, FZD8, PPP1R1A, NRDC, RNF17, NDUFB7, ADI1, PAK1IP1, CWC22, RNF168, C6orf118, COL8A1,
B4GALNT4, HSPA1B, AASDHPPT, AADAT, DCLRE1C, ZNF426, RNF217, ZNF22, NUMBL, FGFR3, PSMB6, PCDHGB3, FAM13A, DHX15, GZMH, RAB33A, BCL2L2, IL7, SERPINB8, GJB1, ARPIN-AP3S2, PARP12, RARA, NTF3, VN1R1,
FCGR2A, CRLF3, ZNF146, PPP1R14C, EDAR, SKAP1, BCAS2, ATRX, ZBTB16, GLS2, KCNK4, KRTAP10-5, WWOX, HOXC11, BBS4, TONSL, BAAT, SAG, THRAP3, PAQR6, NODAL, TXNRD1, SLC10A1, PRKAR2A, ATF4,
NLRP12, PPWD1, BRF2, RPP40, ATP5PB, PRDM2, PRCC, STX17, SF3A3, MICA, KRT6B, ZNF195, TBX4, ZNF554, EGFR, ALG8, CSF1, HBG1, GEMIN2, ZNF101, YWHAE, MEN1, ZNF211, FBXL2, HSPA1A,
PCDH15, RPA2, DPM2, UGT2B4, TRPV3, CHERP, RAD23A, SLC35E4, IRX6, IMMP2L, PSMD9, MED30, LRRFIP1, PPP6C, DSG4, ABCC3, OR2H1, QARS, ZNF587, PPP2CA, PSMB7, ATF7, DNAJC8, KIR2DS5, PLK3,
CITED2, KCNA6, PAQR8, PIGR, ALDOA, MAN1A1, HMGCS1, PPP1R12B, GOPC, RHBDL1, HSD17B10, SERPINB5, GSS, S1PR5, DUSP18, SLC22A9, FPGS, ARHGAP39, LRFN1, GRIN1, TP73, EHBP1, VIM, EPB41L1, OR8A1,
ACAT2, CYP11A1, FOXD1, SYTL2, GNPTAB, QSOX1, HK3, IQGAP2, SRRM1, MAT1A, ZNF521, GRB2, MC5R, GRK5, ATP1A2, HOXC5, CPA4, RARS2, C1orf87, INHBA, FHIT, KCNH3, HLA-E, DARS1, CD58,
JDP2, NCBP1, KISS1, SLC7A2, APOBEC3G, BCS1L, NONO, SLC16A12, MKRN3, ZNF8, EBNA1BP2, CLCNKB, BMP8A, TAS1R1, PCDHB5, ADAM22, CNGB1, APEX1, LRRK2, PRDM4, MUCL3, CXCR1, PYROXD1, TGFBR1, EPHA4,
RBM5, RAD17, FANCD2, IL1RN, RTF1, RASA2, TUSC2, NFRKB, PADI3, RPL7, RAB23, FAM120A, SNRPD1, UBE2I, CLK2, AWAT2, SRGAP2, DNAI1, XAB2, CKM, CAMK1D, GJA5, NRIP1, LUC7L2, ANK2,
PGF

Decreased fitness (246):
DHX58, GALNT4, TRAT1, GPR22, POC1B-GALNT4, KCNIP4, GNAL, ADAMTSL4, NDUFB3, NSD2, ERVW-1, PER2, MAN2A1, HMGN1, ANXA3, NAAA, PGK2, S100A6, PLPP2, FGF22, POLR2J, FLCN, EOMES, OR7A5, TMPRSS5,
CHD9, VAPA, CELA1, PLSCR3, OR4D11, PROKR2, DPP8, CARM1, ZNF227, FABP1, HLA-DQA1, MYEF2, DMAP1, BMP5, CLCN1, PTPN11, NDST3, BCL7A, RB1, FLT3, ZMYND11, SP7, TWNK, MAPKAPK2, GPR107,
KRTAP5-2, PCDHA4, TRPC7, MDK, OR51V1, ART5, BCAT1, PSEN1, NRTN, GNAI2, RHBDD2, FGD4, LAMP1, SPI1, FBLN1, KRT23, ZNF619, CDK19, TECTA, ANKRD29, TDRD9, JMJD1C, ADAMTS6, DHFR, PRKCE,
POLR2J4, GADD45G, RAPSN, ANP32E, DUS3L, PHLPP1, MAST2, AOC2, ZNF473, MADD, AGAP2, CHRNA3, CADM3, APOA2, ABCC11, TARBP1, CTSE, OR1S2, PTGER2, NRIP3, MXD4, RYK, CEBPA, RUFY1, GRIN2B,
ADCY2, OSGEP, ORM2, IL2RB, SMARCA1, CTTN, RBP5, DRD4, SYNCRIP, GTF2F1, NEK2, APBB1, GDPD2, ISL1, MEX3D, SDR16C5, GALNT7, SNAPC2, OR2L13, IFT20, AFF4, RAB7A, TMPRSS13, PSKH2, LTK,
KCNN2, SLC26A1, SARDH, ARHGEF19, PRDM10, RHAG, OR1N2, ZNF254, SREBF2, MPG, CCNB1IP1, MTRR, ZNF248, ITGA6, PLPP4, CCNT2, FRK, GPR132, MYLIP, SLC12A8, GABRA3, SLC37A1, BCOR, NDUFA8, ADIPOR2,
CCNB1, SOAT2, BAZ1A, PCDHA10, DGKB, TRMT1, DDX31, ZNF497, PPP4R1, ACR, UNC5C, ABR, FN3K, PLPPR3, SOX4, GLRX2, PIN1, SLC17A4, ZNF599, HOXA13, TNFRSF10D, SCN1B, RHO, TNK2, STK17B,
MMP25, PIGK, SPINK6, PM20D1, BCAR3, ONECUT1, NQO2, H1-9P, GRAP2, LMO4, OCRL, HIC1, CIB4, UBL3, TNKS, DHRS13, TRPV2, VAMP7, CBFA2T3, CWC15, MIF, POLB, LEP, TPTE, A2ML1,
DDX52, GALNT13, RAB15, SETBP1, ZSCAN4, KLF13, NXF3, CX3CR1, HABP2, SEC22C, TRIM7, CCKBR, PEDS1, F9, U2AF1L4, KRT7, PTS, FOXL2, PPTC7, DLG2, H1-8, GJA9-MYCBP, MYB, ZEB2, ST8SIA2,
KCNJ9, KDM4A, MTM1, TAF1B, ZFP28, DCP1A, ZNF257, ZNF12, MS4A14, IL7R, E2F1, CD1C, SEC24C, HYAL1, CPA6, WFDC10B, CELSR1, KAT2B, ATP2C2, HIBCH, BIRC2
